Organism: Homo sapiens
Source: Gene Ontology annotations
Aspect: molecular function
Evidence codes: IDA direct assay

Shown not to apply (1):
- NABP2 (nucleic acid binding protein 2): enables, IDA PMID:25589350

GO term: C-rich strand telomeric DNA binding
Binding to C-rich, single-stranded, telomere-associated DNA.
Identifier: GO:0061730
Parent terms: is a single-stranded telomeric DNA binding
